# 2-iminobutanoate deaminase activity

Organism: Rattus norvegicus
Source: Gene Ontology annotations
Aspect: molecular function
Evidence codes: IEA electronic annotation; ISO sequence orthology; ISS sequence or structural similarity

Catalysis of the reaction: 2-iminobutanoate + H2O = 2-oxobutanoate + NH4+.

Genes annotated directly (1):
- Rida (reactive intermediate imine deaminase A): enables, ISS; IEA; ISO

Identifier: GO:0120242
Parent terms: is a 2-iminobutanoate/2-iminopropanoate deaminase activity
